Gene list: Psoriasis Vulgaris
Species: Homo sapiens
Database: Harmonizome dataset DisGeNET Gene-Disease Associations
Description: disease cluster belonging to disease group immune (Genetic Association Database)
Link: https://www.disgenet.org/browser/0/1/0/C0263361
Set type: disease
Association: gene-disease associations curated from genetic association studies
Measurement: genetic association by data aggregation from genome-wide association and other genetic association studies

Genes (233):
LGALS3, CAMK2G, BTLA, VDR, LCN2, IL17F, CASP5, PLAG1, TRAF3IP2, EDN1, ARHGEF2, SLURP1, LCE3D, PRO2268, BTNL2, STX1B, LTA, GJB2, RMI2, CD14, IL1RN, COG6, QTRT1, RBM45, USO1,
NOD2, CD19, IFNG, HLA-DRB1, KCNH7, ITGB2, SUMO4, PRL, KRT17, TCHHL1, CHRNA5, FLG, SLC12A8, NXF1, SELENOP, ROCK2, HLA-DRB3, PLCL2, IL2RA, DEFB4A, RNF114, IL33, IL36RN, IL21R, TNFSF15,
CD1C, ISG20, RPSA, APOE, IL22, PSMD7, CD207, NOTCH4, RIPK1, ELOVL6, PROS1, CCL27, KIR2DL5B, GSS, CCR7, SEC14L2, IL37, MMEL1, TRAF6, REL, CARD11, MUC22, FGFR3, FCGR3B, IL12B,
PTPN22, HLA-DOA, SLC6A4, UBE2L3, F2RL1, NLRP3, ADAM23, CDKAL1, TNFAIP3, KIR2DS5, TAS2R13, IL15, DEFB1, MMP9, CCND1, ERAP2, RABEPK, BCL2, IL23A, F9, IL1B, LGALS9, TRIB3, AKR1C3, CXCL8,
MAPK1, KLK3, TLR2, ZMIZ1, RUNX3, RDX, LYNX1, IL9, CHRNA6, CCR4, GEM, AFF3, SPARCL1, TNFRSF25, PIPOX, KIR3DL2, CCR5, PSORS1C2, CDKN2D, GSTK1, CCR6, FOXA2, TMPRSS11D, MGST2, CAT,
MTHFR, ATP2C1, BDNF, CDKN2A, NOS2, NPEPPS, SLC52A1, PLXNB1, CCL5, PSAP, CHI3L1, CASP3, S100A7, SLCO6A1, LANCL1, ROS1, IL3RA, AHR, TNIP1, HLA-DQB1, DEFB4B, ARMH1, ANGPT1, CCR2, NLRP1,
POLR2C, IVL, CARD14, ERAP1, MIF, REG1A, BAX, LILRA3, STAT2, PPARG, HLA-DPB1, TGFB1, TNFSF10, HPGDS, IL10, TYK2, NOTCH1, PSAT1, NOTCH2, CXCL12, KIR2DL5A, RORC, HLA-DQA1, PLAAT4, SYVN1,
SLC2A1, IL23R, PSIP1, CXCL10, TLR4, ITGAX, CCN1, IL7, CARD10, KIR3DL1, PTTG1, NR1I2, GABPA, ZNF816, TCF19, TNF, CCL2, CXCR3, IL6, CALCA, NFE2L2, HLA-A, FOXP3, HSPA5, CLEC4C,
HLA-B, IL17A, EGF, TSHZ1, CTLA4, CCHCR1, TAP1, CRP, ETS1, CCRL2, CD34, IL13, CAMP, ANGPT2, SRSF1, NFKB1, HMOX1, MME, GRN, CHRNB3, DST, HLA-C, TP63, SERPINB8, FLNB,
KIR2DS1, EIF2AK1, EBNA1BP2, CRNN, CAV1, MICA, CDSN, IFNLR1
